# ZFP3 (ZFP3 zinc finger protein)

Organism: Homo sapiens
Source: GTRD 20.06
Method: at least one ChIP-seq meta-cluster of the factor in the promoter, -1000 to +100 bp from the transcription start site

Bound genes (390):
ABCA7, ABHD13, AC004528.1, AC005256.1, AC005387.2, AC006213.2, AC010907.2, AC011815.1, AC012291.2, AC023509.3, ACTG1, ADAR, ADH5, ADSL, AGAP3, AIF1L, AKT1, AKT1S1, AL035415.1, AL118508.2, AL121885.3, AL355483.2, ALG8, ANKMY1, ANKRA2,
ANKRD13D, ANKRD24, ANXA6, AP006621.2, ARCN1, ARHGAP45, ARIH1, ARNT, ARPC5L, ASH1L, ASXL3, ATP5MC3, ATP5PD, BBX, BCL7B, BEST1, BRF1, BRWD3, BSN, BZW2, C10orf95, C19orf25, C3, CACNA2D4, CAD,
CAND1, CAPS2, CASTOR3P, CCDC97, CCL22, CCNT1, CCNY, CD55, CELF4, CEMIP2, CEP89, CEP95, CGB3, CGB5, CGB8, CHROMR, CHST12, CIRBP, CLDN16, CLDND1, CLMB, CMIP, CNGA4, CNGB1, CNN2,
CNNM1, CNPY4, COL13A1, COLEC11, CPN2, CREB5, CRISPLD2, CROCCP2, CROCCP3, CUX1, CWC25, CYB5R3, CYP3A5, CYP3A51P, CYTH4, DDX5, DEGS2, DESI2, DHRS13, DHRS3, DOC2A, DPF1, DRC9, DUBR, DUS3L,
ECE1, EHD1, ELN-AS1, EML2, ENC1, ENSG00000176124, ENSG00000176222, ENSG00000186301, ENSG00000215790, ENSG00000227195, ENSG00000227803, ENSG00000227946, ENSG00000229947, ENSG00000241464, ENSG00000242759, ENSG00000250344, ENSG00000250835, ENSG00000254348, ENSG00000254929, ENSG00000255054, ENSG00000260877, ENSG00000261332, ENSG00000267191, ENSG00000268858, ENSG00000269095,
ENSG00000272195, ENSG00000273961, ENSG00000278334, ENSG00000278982, ENSG00000279179, ENSG00000279753, ENSG00000280893, EPCIP-AS1, EPHB3, ESCO1, FAAP24, FAM199X, FAM216A, FAM43A, FAM86DP, FBN3, FBXL15, FCHO1, FES, FLII, FRS2, FSD1, FUT5, FUT6, G3BP2,
GAB1, GADD45A, GDF15, GDI2, GLS2, GOLGA5, GPN3, GRIN3B, GTF2F1, GTF2F2, GTPBP3, GUSBP1, HAUS3, HEATR3, HHIPL1, HIC1, HOXA11-AS, HOXC-AS1, HOXC9, IL17RC, IL4R, IRGQ, IRX3, ISL2, ISYNA1,
KCNK1, KCNQ2, KCTD21-AS1, KDM8, KEAP1, KIAA0930, KICS2, KIF1B, KLHDC9, KRT18P12, L3MBTL1, LAPTM5, LIG4, LIN52, LINC00339, LINC00620, LINC01363, LINC01686, LINC01779, LINC02018, LINC02868, LLGL1, LMLN, LNP1, LOC100129434,
LOC105370802, LOC105372295, LOC124900217, LOC124904695, LONP2, LRP8, LRRC25, LRRK2, LZTS2, MACROD1, MAP1S, MAPK8IP3, MARK1, MAST3, MAU2, MED21, MEF2C-AS2, MEOX1, MGAT2, MIEF1, MIR1249, MIR3189, MIR4665, MKRN2OS, MRPL39,
MRPS10, MRPS31, MSH5, MSH5-SAPCD1, MTFMT, MTO1, MYOZ3, NAT14, NCKAP1L, NDUFV2, NDUFV3, NGLY1, NHSL1, NIBAN3, NLE1, NOL6, NPLOC4, NRXN3, NUP155, OCEL1, OCLN, OTX1, OXSM, PAPLN, PARVG,
PAXBP1, PBX1, PCDH9, PDE4C, PDZD2, PFAS, PHACTR2-AS1, PHLDA2, PIK3R1, PIK3R2, PISD, PNKP, POLN, POLR1G, POLR2G, POU2F2, PPP1R13L, PRDM6, PRDM6-AS1, PREB, PRKAR1B, PRRT2, PSD, PTPN2, PTPRS,
R3HDM4, RB1, RBCK1, RBMS2, RCOR1, RDH13, RFC4, RHEX, RHOU, RICTOR, RMND5B, RN7SL446P, RNA5SP48, RND1, RNF32, RNF32-DT, RNU6-1, RNU7-94P, RPL22, RPL23P2, RPS20P17, SAMD14, SCAND3, SCUBE1-AS1, SDR39U1,
SERPINB1, SERPINF1, SH3BP2, SHOX2, SIAH1, SIK2, SLAMF8, SLC25A37, SLC25A3P1, SLC35E1, SLC4A2, SLC67A1, SLC6A12, SMAD3, SNAP23, SNTA1, SORT1, SPRED2, SRFBP1, SRPK1, SRRM5, ST6GALNAC3, STAMBPL1, STAT6, STOML3,
SUSD3, TAF6, TARBP2, TBC1D17, TBX1, TBX3, TBXA2R, TCF3, TCF7L2, TENT4B, TES, TFAP2A, TGFBR2, TIMM44, TLE5, TLE6, TLL2, TMCC2, TMED7, TMED7-TICAM2, TMEM44, TMEM54, TPD52L2, TPM4, TRIM15,
TSHZ2, TSPAN10, TTC1, TTC19, TTC39A, TTI2, TUBB3, TXN2, TYSND1, UBA2, UCP2, UTP14A, VAC14, VANGL1, VPS37D, WARS1, WDR19, WDR25, WDR31, WFDC21P, Y_RNA, ZBTB11-AS1, ZBTB16, ZBTB7C, ZC3H14,
ZDHHC12, ZDHHC21, ZFP90, ZKSCAN2, ZMIZ1-AS1, ZNF271P, ZNF296, ZNF345, ZNF362, ZNF536, ZNF576, ZNF790, ZSCAN25, ZSCAN30, ZSWIM7
